Organism: Homo sapiens
Source: Gene Ontology annotations
Aspect: biological process
Evidence codes: IMP mutant phenotype

Shown not to apply (1):
- TPR (translocated promoter region, nuclear basket protein): involved in, IMP PMID:11952838

Further genes annotated to more specific terms (3):
SUN2, SUN1, SYNE1

GO term: nuclear matrix organization
A process that is carried out at the cellular level which results in the assembly, arrangement of constituent parts, or disassembly of the nuclear matrix, the dense fibrillar network lying on the inner side of the nuclear membrane.
Identifier: GO:0043578
Synonyms: nuclear matrix organisation; nucleoskeleton organization
Parent terms: is a nucleus organization
Child terms with annotated genes: nuclear matrix anchoring at nuclear membrane (3)
